Transcription factor: L3MBTL1 (L3MBTL histone methyl-lysine binding protein 1)
Species: Homo sapiens
Database: ChEA3 tissue library, other lower GI
Content: genes co-expressed with the factor in samples of this tissue

Co-expressed genes (300):
SNX18P3, TPTEP1, ADCY10P1, ADAM20, RP11-815J4.6, TAF1, IGSF5, NUTM2D, RP11-504P24.3, RP11-726G1.1, HLA-L, CARINH, ZNF518A, RP11-1023L17.1, ERVFRD-1, NUDT3, TAC4, SMURF2, UHRF2P1, LRRC37BP1, SMAD1, SMG1P6, RPL3L, AC002429.5, CC2D2B,
RP11-266K4.1, MRPS31P5, CECR7, SCG3, GANC, ZNF512, HAPSTR1, RP5-1021I20.4, SUGT1P3, RPL23AP17, RP11-484L7.1, BMS1P17, TTN, CTB-20D2.1, RP11-275F13.3, CSNK1G1, BX004987.1, XX-CR54.1, ALG1L2, VDAC1P8, SMG1P2, ZNF337, ENPP7P8, ZNF761, RP5-1063M23.3,
TMC3, DNM1P51, SLC30A5, ENPP7P10, HLA-DPB2, LIMD1, CASP8AP2, RP11-568K15.1, GNRHR, MTHFD1P1, FAM231D, AP000347.2, KRT18P31, RP1-131F15.2, AC007326.1, NBPF3, CTD-2311M21.2, RP11-308D16.2, RP11-295P9.13, CTD-2083E4.5, NBPF12, BMS1P1, OR2A9P, SPDYE2, DIP2C-AS1,
RP11-496H1.1, ZNF839, RP11-381O7.3, PARG, RPL23AP81, AC092835.2, TPTE2P2, TAS2R12P, FAM91A1, RP11-119D9.4, SUZ12P1, CSPG4P11, ANKRD20A19P, ARHGAP11B, AC068279.3, DET1, PLGLB1, USP3, CEP164P1, SHQ1, RAD52, ZNF550, HEATR4, CTD-2116N17.1, EIF4ENIF1,
GAN, FAM90A2P, NUTM2B, ZFP90, BCLAF3, SUGT1P1, ZNF101P2, DONSON, KIF28P, GOLGA2P11, ANKEF1, RCAN3, NBPF1, CTC-527H23.1, UPP2, BMS1, AC007875.2, AC009120.3, FBXL13, RP11-15B24.5, CCDC150P1, ANKRD6, RRN3P2, PCGF3, ZNF410,
CH17-472G23.4, PHB1P12, KRTAP5-11, EIF2AK3, PARGP1, OR51K1P, RP11-144C15.1, FER1L5, SEPTIN14P19, LRRC8B, POLR1HASP, YTHDF3, RBM5, BMS1P2, AF011889.5, TAOK1, RP11-43F13.1, NFATC3, MYO1H, RP4-777O23.3, SLC71A3P, LINC03124, ANKRD18DP, FAM184B, SNRPCP4,
HMBOX1, ZRANB1, CR848007.2, ELOA, DGKG, ZNF549, KLRA1P, DCTN5, BEND3P1, RPL30P2, ARMCX4, BAALC, RP11-23J9.7, INSL6, PDPR, SYT16, OR2C3, RP11-98J23.2, RPSAP41, PSPC1, LDHAL6B, RPL23AP30, FAR2P4, CTD-2331H12.8, RP11-495P10.10,
CLCP1, AP000350.6, SNX18P9, KDM4E, MAL2, RP11-497H16.7, RP11-453E17.3, RP11-62H7.3, AC016582.2, OR2A1, STAT4, AGAP5, ALG10, RP11-1305N21.3, PRIM2, LINC00431, RP11-206L10.8, CSNK1A1, ZNF267, ZNF154, SCART1, PPP2R2B, TUBGCP3, PTPN20, RP13-461N9.2,
STPG4, ADAM20P1, SCAMP1, RP11-307F22.2, SMIM35, LRRC37B, RP11-848G14.2, RNY4P13, RP11-55J15.2, COCH, RP13-726E6.2, DEFB109A, FAM91A3P, SETMAR, NPM1P26, RP11-368J21.3, CDH9, RP1-152L7.5, DUXAP9, DCP1A, TTC6, ZNF778, GPR61, MRPS31P4, METTL21EP,
AC007283.4, AF131215.1, GPN1, RP11-1277A3.2, AC098826.5, SUMO2P8, ADRB3, RPL23AP23, RP11-641C17.3, RP11-419C5.2, RP11-106J23.1, SMURF2P1, RP11-1280N14.3, PRSS51, AC011043.1, MYOT, RP11-248C1.3, KIZ, CD101, ANKRD18CP, ZNF133, RBBP4P2, ENPP7P4, BLID, SNX18P4,
NT5C1B, ZNF23, MCTP2, GPATCH2L, RP11-576N17.3, CD99P1, STK4, RP11-274B21.13, RP11-146B14.1, EAF1, RP11-553K23.2, ARK2N, ZP3RP, KHDRBS2, AC007677.2, CTC-459F4.6, USP54, CTXND1, AGAP4, RP11-128B16.5, ZNF442, PRDM7, LRRC37A15P, LRRC37A6P, PLGLB2,
OR52H2P, UBE2Q2P6, SEC22B, ULK4P1, CH17-5A7.1, ZC3H12B, CLDN34, AP4B1, ACOT11, BP-2189O9.2, ZNF333, FBXO24, TPTE2, METTL17, RP11-50E11.2, RP11-83J16.3, PCBP2P1, NPM1P19, PTPRVP, WEE2, HERC2P4, RP11-611O2.3, ZNF705EP, AC010547.9, RP11-550I24.3
